# peptidase activity

Organism: Sus scrofa
Source: Gene Ontology annotations
Aspect: molecular function
Further genes annotated only to more specific terms: 381
Evidence codes: IBA biological aspect of ancestor; IEA electronic annotation; ISS sequence or structural similarity

Catalysis of the hydrolysis of a peptide bond. A peptide bond is a covalent bond formed when the carbon atom from the carboxyl group of one amino acid shares electrons with the nitrogen atom from the amino group of a second amino acid.

Genes annotated directly (8):
- ACE (angiotensin I converting enzyme): enables, ISS; IEA
- CAPN3 (calpain 3): enables, IEA; ISS
- LAP3 (leucine aminopeptidase 3): enables, IBA
- MMP1 (matrix metallopeptidase 1): enables, ISS; IEA
- NPEPL1 (aminopeptidase like 1): enables, IBA
- PGPEP1L (pyroglutamyl-peptidase I like): enables, IBA
- SEC11A (SEC11 homolog A, signal peptidase complex subunit): enables, IEA; IBA
- SEC11C (SEC11 homolog C, signal peptidase complex subunit): enables, IEA; IBA

Genes annotated directly: enables, IEA (185):
A0A287AEX0, A0A287AJ12, A0A4X1TFD6, A0A5G2QY36, A0A8W4FFP4, A0A8W4FG22, ACR, ADAMTS2, ADAMTS4, ADAMTS5, AMZ1, AMZ2, ANPEP, APEH, AZU1, BACE1, BLMH, BMP1, BRCC3, C1R, C1RL, C1S, C2, CAPN1, CAPN10,
CAPN11, CAPN12, CAPN13, CAPN14, CAPN15, CAPN2, CAPN5, CAPN7, CAPN8, CAPN9, CASP1, CASP14, CASP3, CASP7, CASP9, CELA1, CFI, CNDP2, COPS5, COPS6, CORIN, CTRC, CTRL, CTSD, CTSH,
CTSK, CTSS, DESI1, DESI2, DHH, DPEP3, DPP7, EIF3F, EIF3H, ELANE, ENPEP, ESPL1, F10, F11, F12, F1RJP7, F1SGR9, F1SGS2, F1SNW5, F1SRS1, F2, F7, F9, FAP, FURIN,
GZMA, GZMB, GZMH, GZMK, GZMM, HABP2, HM13, HPN, HTRA2, I3L7Z2, I3LDA9, IHH, IMMP2L, KLK1, KLK10, KLK11, KLK12, KLK14, KLK15, KLK4, KLK5, KLK6, KLK7, KLK8, KLK9,
KLKB1, LGMN, LOC100154047, LOC100302368, LOC100513961, LOC100515049, LOC100515176, LOC100515578, LOC100621820, LOC100739735, LOC110259104, LOC110261434, LOC396700, LTF, LVRN, MALT1, MASP1, MASP2, MCT7, MME, MMP11, MMP12, MMP13, MMP2, MMP3,
MMP7, MMP8, MMP9, MPND, MYSM1, NAPSA, NLN, OVCH1, OVCH2, PCSK2, PCSK7, PIGK, PLAT, PLAU, PLG, PREP, PROC, PRPF8, PRSS12, PRSS2, PRSS21, PRSS22, PRSS27, PRSS33, PRSS36,
PRSS48, PRSS50, PRSS51, PRSS53, PRSS56, PRSS57, PRSS8, PRTN3, PSMB11, PSMD14, PSMD7, REN, RHBDD1, SHH, SPCS2, ST14, STAMBP, STAMBPL1, TMPRSS11A, TMPRSS11B, TMPRSS11D, TMPRSS11E, TMPRSS11F, TMPRSS12, TMPRSS13,
TMPRSS2, TMPRSS3, TMPRSS4, TMPRSS5, TMPRSS6, TMPRSS7, TMPRSS9, TPP1, UNC5CL, ZMPSTE24

Genes annotated directly: enables, IBA; IEA (4):
- LONP2 (lon peptidase 2, peroxisomal)
- PEPD (peptidase D)
- CFAP44 (cilia and flagella associated protein 44)
- PREPL (prolyl endopeptidase like)

Identifier: GO:0008233
Synonyms: hydrolase, acting on peptide bonds; peptide hydrolase activity; protease activity
Parent terms: is a hydrolase activity; is a catalytic activity, acting on a protein
Child terms with annotated genes: endopeptidase activity (392); ATP-dependent peptidase activity (7); cysteine-type peptidase activity (162); serine-type peptidase activity (178); metallopeptidase activity (175); exopeptidase activity (89); omega peptidase activity (10); ubiquitin-like protein peptidase activity (108); aspartic-type peptidase activity (41); threonine-type peptidase activity (12)
